Organism: Gallus gallus
Source: Gene Ontology annotations
Aspect: cellular component
Evidence codes: IEA electronic annotation

Genes annotated directly (3):
- ABCB11 (ATP binding cassette subfamily B member 11): located in, IEA
- ABCB1 (ATP binding cassette subfamily B member 1): located in, IEA
- A0A8V0XCG4: located in, IEA

GO term: intercellular canaliculus
An extremely narrow tubular channel located between adjacent cells. An instance of this is the secretory canaliculi occurring between adjacent parietal cells in the gastric mucosa of vertebrates.
Identifier: GO:0046581
Parent terms: is a cell-cell junction
